signaling receptor complex
Mus musculus, Gene Ontology annotations

Any protein complex that binds a signaling molecule such as a hormone, neurotransmitter, molecular pattern recognition receptor (PAMPs and DAMPS), or an intracellular messenger to initiate a change in cell function.

Identifier: GO:0043235
Parent terms: is a protein-containing complex
Child terms with annotated genes: semaphorin receptor complex (11); tumor necrosis factor receptor superfamily complex (8); aryl hydrocarbon receptor complex (8); macrophage migration inhibitory factor receptor complex (2); lipopolysaccharide receptor complex (5); growth hormone receptor complex (2); serotonin receptor complex (2); G protein-coupled serotonin receptor complex (4); plasma membrane signaling receptor complex (229); decoy receptor complex (6); GABA receptor complex (20); taste receptor complex (2); interleukin-15 receptor complex (4); interleukin-10 receptor complex (3); ANPR-A receptor complex (1)
Aspect: cellular component
Evidence codes: IBA biological aspect of ancestor; IDA direct assay; IEA electronic annotation; IPI physical interaction; ISO sequence orthology; ISS sequence or structural similarity

Genes annotated directly (112):
- Abcg5 (ATP binding cassette subfamily G member 5): part of, IDA PMID:14504269; IEA; ISO
- Abcg8 (ATP binding cassette subfamily G member 8): part of, IDA PMID:14504269; IBA; ISO
- Adcyap1r1 (adenylate cyclase activating polypeptide 1 receptor 1): part of, ISO PMID:23382219
- Adgrv1 (adhesion G protein-coupled receptor V1): part of, ISO PMID:23382219
- Adrb2 (adrenergic receptor, beta 2): part of, ISS; IEA; ISO; ISO PMID:23382219
- Adrb3 (adrenergic receptor, beta 3): part of, ISS; ISO
- App (amyloid beta precursor protein): part of, ISO PMID:23382219
- Cd200r1 (CD200 receptor 1): part of, IBA; ISO PMID:23382219
- Cd8a (CD8 subunit alpha): part of, IPI PMID:22081144; IEA; ISO
- Cd8b1 (CD8 subunit beta 1): part of, IPI PMID:22081144
- Col10a1 (collagen, type X, alpha 1): part of, ISO PMID:16806867
- Cr1l (complement C3b/C4b receptor 1 like): part of, ISO PMID:23382219
- Cr2 (complement receptor 2): part of, ISO PMID:23382219
- Cubn (cubilin): part of, ISS; ISO; IEA
- Ddr1 (discoidin domain receptor family, member 1): part of, IBA; IEA; ISO PMID:23382219
- Egfr (epidermal growth factor receptor): part of, IBA; IEA; ISO PMID:23382219
- Erbb2 (erb-b2 receptor tyrosine kinase 2): part of, IBA; IEA; ISO; ISO PMID:23382219
- Erbb3 (erb-b2 receptor tyrosine kinase 3): part of, IBA; IEA; ISO PMID:23382219
- Erbb4 (erb-b2 receptor tyrosine kinase 4): part of, IBA; IEA; ISO PMID:23382219
- Fcrl5 (Fc receptor-like 5): part of, ISO PMID:23382219
- Fgfr1 (fibroblast growth factor receptor 1): part of, IBA; ISO PMID:23382219
- Flt1 (FMS-like tyrosine kinase 1): part of, IBA; ISO PMID:23382219
- Flt4 (FMS-like tyrosine kinase 4): part of, IBA; IEA; ISO PMID:23382219
- Fshr (follicle stimulating hormone receptor): part of, ISS; IEA; ISO
- Gabrq (gamma-aminobutyric acid type A receptor subunit theta): part of, IEA; ISO PMID:23382219
- Gfra1 (glial cell line derived neurotrophic factor family receptor alpha 1): part of, IBA; ISO; IEA
- Gpr101 (G protein-coupled receptor 101): part of, IEA; ISO PMID:23382219
- Gpr119 (G-protein coupled receptor 119): part of, IEA; ISO PMID:23382219
- Gpr160 (G protein-coupled receptor 160): part of, IBA; IEA; ISO PMID:23382219
- Gpr20 (G protein-coupled receptor 20): part of, IEA; ISO PMID:23382219
- Gpr37 (G protein-coupled receptor 37): part of, IBA; IEA; ISO PMID:23382219
- Gpr37l1 (G protein-coupled receptor 37-like 1): part of, IBA; IEA; ISO PMID:23382219
- Gpr61 (G protein-coupled receptor 61): part of, IBA; IEA; ISO PMID:23382219
- Gpr62 (G protein-coupled receptor 62): part of, IBA; IEA; ISO PMID:23382219
- Gpr63 (G protein-coupled receptor 63): part of, IEA; ISO PMID:23382219
- Gpr84 (G protein-coupled receptor 84): part of, ISO PMID:23382219
- Gprc5c (G protein-coupled receptor, family C, group 5, member C): part of, IBA; ISO PMID:23382219
- Grm7 (glutamate receptor, metabotropic 7): part of, IEA; ISO PMID:23382219
- Igf1r (insulin-like growth factor I receptor): part of, ISO; ISO PMID:23382219
- Il23r (interleukin 23 receptor): part of, IEA; ISO PMID:23382219
- Il4ra (interleukin 4 receptor, alpha): part of, IEA; ISO PMID:23382219
- Impg2 (interphotoreceptor matrix proteoglycan 2): part of, IEA; ISO PMID:23382219
- Insr (insulin receptor): part of, IEA; ISO PMID:23382219
- Insrr (insulin receptor-related receptor): part of, IEA; ISO PMID:23382219
- Itga3 (integrin alpha 3): part of, IEA; ISO PMID:23382219
- Itgb1 (integrin beta 1 (fibronectin receptor beta)): part of, IEA; ISO PMID:23382219
- Itgb2 (integrin beta 2): part of, ISO PMID:23382219
- Itgb3 (integrin beta 3): part of, IEA; ISO PMID:23382219
- Itgb4 (integrin beta 4): part of, ISO PMID:23382219
- Itgb5 (integrin beta 5): part of, ISO PMID:23382219
- Itgb6 (integrin beta 6): part of, IEA; ISO PMID:23382219
- Itgb7 (integrin beta 7): part of, IEA; ISO PMID:23382219
- Itln1 (intelectin 1 (galactofuranose binding)): part of, ISO PMID:23382219
- Itpr2 (inositol 1,4,5-triphosphate receptor 2): part of, IEA; ISO PMID:23382219
- Itpr3 (inositol 1,4,5-triphosphate receptor 3): part of, IEA; ISO PMID:23382219
- Kctd12 (potassium channel tetramerisation domain containing 12): part of, IDA PMID:20400944; IBA; IEA
- Kctd12b (potassium channel tetramerisation domain containing 12b): part of, IDA (part of brain) PMID:20400944
- Kctd16 (potassium channel tetramerisation domain containing 16): part of, IDA PMID:20400944; IBA; IEA
- Kctd8 (potassium channel tetramerisation domain containing 8): part of, IDA (part of brain) PMID:20400944; IBA; IEA
- Klrc3 (killer cell lectin-like receptor subfamily C, member 3): part of, IEA
- Klrd1 (killer cell lectin-like receptor, subfamily D, member 1): part of, IEA; ISS; ISO
- Ldlr (low density lipoprotein receptor): part of, IEA; ISO PMID:23382219
- Lepr (leptin receptor): part of, IBA; IEA; ISO; ISO PMID:23382219
- Loxl4 (lysyl oxidase-like 4): part of, IEA; ISO PMID:23382219
- Lrp1 (low density lipoprotein receptor-related protein 1): part of, ISO PMID:23382219; IEA
- Lrp1b (low density lipoprotein-related protein 1B): part of, IBA; ISO PMID:23382219
- Lrp2 (low density lipoprotein receptor-related protein 2): part of, ISS; IBA; ISO; IEA; 1 more
- Lrp8 (low density lipoprotein receptor-related protein 8, apolipoprotein e receptor): part of, ISO PMID:23382219
- Mcoln1 (mucolipin 1): part of, IEA; ISO PMID:23382219
- Mttp (microsomal triglyceride transfer protein): part of, IEA; ISO PMID:23382219
- Musk (muscle, skeletal, receptor tyrosine kinase): part of, IBA; IEA; ISO PMID:23382219
- Nbr1 (NBR1, autophagy cargo receptor): part of, ISS; IEA; ISO
- Nlgn1 (neuroligin 1): part of, IDA PMID:12796785
- Notch1 (notch 1): part of, IBA; IEA; ISO PMID:23382219
- Notch2 (notch 2): part of, IEA; ISO PMID:23382219
- Notch3 (notch 3): part of, IBA; IEA; ISO PMID:23382219
- Npr1 (natriuretic peptide receptor 1): part of, IEA; ISO PMID:23382219
- Nr3c2 (nuclear receptor subfamily 3, group C, member 2): part of, ISO PMID:23382219
- Nt5dc3 (5'-nucleotidase domain containing 3): part of, IEA; ISO PMID:23382219
- Ntrk1 (neurotrophic tyrosine kinase, receptor, type 1): part of, IBA; IEA; ISO PMID:23382219
- Ntrk2 (neurotrophic tyrosine kinase, receptor, type 2): part of, IBA; IEA; ISO PMID:23382219
- Ntrk3 (neurotrophic tyrosine kinase, receptor, type 3): part of, IBA; IEA; ISO PMID:23382219
- Olr1 (oxidized low density lipoprotein (lectin-like) receptor 1): part of, IBA; ISO PMID:23382219
- P2rx2 (purinergic receptor P2X, ligand-gated ion channel, 2): part of, IBA; ISO; IEA; ISO PMID:23382219
- P2rx3 (purinergic receptor P2X, ligand-gated ion channel, 3): part of, IEA; ISO PMID:23382219
- Pex5l (peroxisomal biogenesis factor 5-like): part of, ISO PMID:23382219
- Pigr (polymeric immunoglobulin receptor): part of, IEA; ISO PMID:23382219
- Pkd1l3 (polycystic kidney disease 1 like 3): part of, IDA PMID:16891422
- Pkd2l1 (polycystic kidney disease 2-like 1): part of, IDA PMID:16891422
- Pla2r1 (phospholipase A2 receptor 1): part of, IBA; IEA; ISO PMID:23382219
- Plxdc1 (plexin domain containing 1): part of, IEA; ISO PMID:23382219
- Ptpra (protein tyrosine phosphatase receptor type A): part of, ISO PMID:23382219
- Ptprb (protein tyrosine phosphatase receptor type B): part of, IBA; IEA; ISO PMID:23382219
- Ptprn2 (protein tyrosine phosphatase receptor type N polypeptide 2): part of, IEA; ISO PMID:23382219
- Ramp2 (receptor (calcitonin) activity modifying protein 2): part of, ISS; IBA; ISO
- Ret (ret proto-oncogene): part of, IBA; IEA; ISO PMID:23382219
- Rnmt (RNA (guanine-7-) methyltransferase): part of, IEA; ISO PMID:23382219
- Ror1 (receptor tyrosine kinase-like orphan receptor 1): part of, IBA; IEA; ISO PMID:23382219
- Scimp (SLP adaptor and CSK interacting membrane protein): part of, IDA PMID:28098138
- Slitrk5 (SLIT and NTRK-like family, member 5): part of, IEA; ISO PMID:23382219
- Taok2 (TAO kinase 2): part of, IEA; ISO PMID:23382219
- Tas1r2 (taste receptor, type 1, member 2): part of, IEA; ISO PMID:23382219
- Tlr4 (toll-like receptor 4): part of, IDA PMID:28098138; IEA; ISO
- Tlr7 (toll-like receptor 7): part of, IEA; ISO PMID:23382219
- Tm7sf2 (transmembrane 7 superfamily member 2): part of, IEA; ISO PMID:23382219
- Tnfrsf1a (tumor necrosis factor receptor superfamily, member 1a): part of, IBA; IEA; ISO PMID:23382219
- Traf2 (TNF receptor-associated factor 2): part of, IEA
- Trpc1 (transient receptor potential cation channel, subfamily C, member 1): part of, ISO PMID:23382219
- Trpv3 (transient receptor potential cation channel, subfamily V, member 3): part of, IEA; ISO PMID:23382219
- Tshr (thyroid stimulating hormone receptor): part of, IEA; ISO PMID:23382219
- Vipr1 (vasoactive intestinal peptide receptor 1): part of, IEA; ISO PMID:23382219
- Vldlr (very low density lipoprotein receptor): part of, ISO PMID:23382219

Genes annotated directly: part of, IBA (51):
- Amhr2 (anti-Mullerian hormone type 2 receptor)
- Gfra3 (glial cell line derived neurotrophic factor family receptor alpha 3)
- Epha2 (Eph receptor A2)
- Il5ra (interleukin 5 receptor, alpha)
- Pdgfra (platelet derived growth factor receptor, alpha polypeptide)
- Gfra4 (glial cell line derived neurotrophic factor family receptor alpha 4)
- Gprc5b (G protein-coupled receptor, family C, group 5, member B)
- Gprc5d (G protein-coupled receptor, family C, group 5, member D)
- Bmpr1b (bone morphogenetic protein receptor, type 1B)
- Ros1 (Ros1 proto-oncogene, receptor tyrosine kinase)
- Mertk (MER proto-oncogene tyrosine kinase)
- Ddr2 (discoidin domain receptor family, member 2)
- Gfral (GDNF family receptor alpha like)
- Ephb4 (Eph receptor B4)
- Pdgfrb (platelet derived growth factor receptor, beta polypeptide)
- Epha1 (Eph receptor A1)
- Flt3 (FMS-like tyrosine kinase 3)
- Il12rb2 (interleukin 12 receptor, beta 2)
- Gfra2 (glial cell line derived neurotrophic factor family receptor alpha 2)
- Kdr (kinase insert domain protein receptor)
- Ptprq (protein tyrosine phosphatase receptor type Q)
- Cd200r4 (CD200 receptor 4)
- Alk (anaplastic lymphoma kinase)
- Kit (Kit proto-oncogene receptor tyrosine kinase)
- Cd200r1l (CD200 receptor 1 like)
- Osmr (oncostatin M receptor)
- Ryk (receptor-like tyrosine kinase)
- Cd200r2 (Cd200 receptor 2)
- Crlf1 (cytokine receptor-like factor 1)
- Prlr (prolactin receptor)
- Cd200r3 (CD200 receptor 3)
- Gprc5a (G protein-coupled receptor, family C, group 5, member A)
- Fgfr4 (fibroblast growth factor receptor 4)
- Il6ra (interleukin 6 receptor, alpha)
- Axl (AXL receptor tyrosine kinase)
- Met (met proto-oncogene, receptor tyrosine kinase)
- Bmpr2 (bone morphogenetic protein receptor type 2)
- Tie1 (tyrosine kinase with immunoglobulin-like and EGF-like domains 1)
- Fgfr3 (fibroblast growth factor receptor 3)
- Il13ra1 (interleukin 13 receptor, alpha 1)
- Il12rb1 (interleukin 12 receptor, beta 1)
- Ltk (leukocyte tyrosine kinase)
- Fgfr2 (fibroblast growth factor receptor 2)
- Epha5 (Eph receptor A5)
- Ror2 (receptor tyrosine kinase-like orphan receptor 2)
- Il31ra (interleukin 31 receptor A)
- Il2rg (interleukin 2 receptor, gamma chain)
- Tek (TEK receptor tyrosine kinase)
- Mst1r (macrophage stimulating 1 receptor (c-met-related tyrosine kinase))
- Bmpr1a (bone morphogenetic protein receptor, type 1A)
- Tyro3 (TYRO3 protein tyrosine kinase 3)

Genes annotated directly: part of, IEA; ISO (42):
- Acvr1b (activin A receptor, type 1B)
- Acvr2a (activin receptor IIA)
- Acvr2b (activin receptor IIB)
- Adra2a (adrenergic receptor, alpha 2a)
- Cd36 (CD36 molecule)
- Cga (glycoprotein hormones, alpha subunit)
- Csf1 (colony stimulating factor 1 (macrophage))
- Ebi3 (Epstein-Barr virus induced gene 3)
- Eng (endoglin)
- Epo (erythropoietin)
- Epor (erythropoietin receptor)
- Fshb (follicle stimulating hormone beta)
- Il11 (interleukin 11)
- Il13 (interleukin 13)
- Il1rap (interleukin 1 receptor accessory protein)
- Il1rl2 (interleukin 1 receptor-like 2)
- Il20ra (interleukin 20 receptor, alpha)
- Il20rb (interleukin 20 receptor beta)
- Il22ra1 (interleukin 22 receptor, alpha 1)
- Il27 (interleukin 27)
- Il27ra (interleukin 27 receptor, alpha)
- Il34 (interleukin 34)
- Klrc1 (killer cell lectin-like receptor subfamily C, member 1)
- Klrc2 (killer cell lectin-like receptor subfamily C, member 2)
- Lep (leptin)
- Lrp5 (low density lipoprotein receptor-related protein 5)
- Ly96 (lymphocyte antigen 96)
- Mtnr1a (melatonin receptor 1A)
- Nr1h3 (nuclear receptor subfamily 1, group H, member 3)
- P2rx6 (purinergic receptor P2X, ligand-gated ion channel, 6)
- Ripk1 (receptor (TNFRSF)-interacting serine-threonine kinase 1)
- Rxra (retinoid X receptor alpha)
- Smad3 (SMAD family member 3)
- Tgfbr1 (transforming growth factor, beta receptor I)
- Tgfbr2 (transforming growth factor, beta receptor II)
- Thpo (thrombopoietin)
- Tlr1 (toll-like receptor 1)
- Tlr6 (toll-like receptor 6)
- Tmem219 (transmembrane protein 219)
- Tnfrsf11b (tumor necrosis factor receptor superfamily, member 11b (osteoprotegerin))
- Tradd (TNFRSF1A-associated via death domain)
- Vdr (vitamin D (1,25-dihydroxyvitamin D3) receptor)

Genes annotated directly: part of, ISO; IEA (4):
- Gabrg1 (gamma-aminobutyric acid type A receptor subunit gamma 1)
- Gabrb1 (gamma-aminobutyric acid type A receptor subunit beta 1)
- Gabra5 (gamma-aminobutyric acid type A receptor subunit alpha 5)
- Nr1h4 (nuclear receptor subfamily 1, group H, member 4)

Genes annotated directly: part of, ISO (22):
Ifnar2 Tgfbr3 Pth1r Il22 Gabra6 Tyk2 Ghr Jak1 Lhcgr Grik1 Mpl Il24 Il36a Il10rb Gdnf Pparg Ifnar1 Gpbar1 Il19 Il36g Caprin2 Il22b

Genes annotated directly: part of, IBA; ISO (4):
- Il11ra1 (interleukin 11 receptor subunit alpha 1)
- Il11ra2 (interleukin 11 receptor subunit alpha 2)
- Tlr2 (toll-like receptor 2)
- Ramp1 (receptor (calcitonin) activity modifying protein 1)

Genes annotated directly: part of, IBA; IEA; ISO (6):
- Amn (amnionless)
- Csf1r (colony stimulating factor 1 receptor)
- Il13ra2 (interleukin 13 receptor, alpha 2)
- Il6st (interleukin 6 signal transducer)
- Lifr (LIF receptor alpha)
- Ramp3 (receptor (calcitonin) activity modifying protein 3)

Further genes annotated to more specific terms (237):
Chuk, Itgad, Itgae, Itgav, Hjv, Gabrr2, Bmal1, Chrnd, Trbc1, Cacng4, Tspan32, Grik4, Chrna6, Stxbp5, Cd3g, Grin3a, Acvr1, Chrnb2, Gabbr2, Gabrg2, Grin2b, Tgfb1, Tril, Ceacam1, Il22ra2,
Tfrc, Il18r1, Ceacam2, Plxna2, Grin2a, Cd74, Porcn, Iglc1, Tgfb3, Cpt1c, Plxnd1, Diablo, Plxna1, Cacng3, Jak2, Cd14, Itga8, Rarres2, Gria4, Lrrtm4, Chrna4, Chrna2, Il2ra, Plxnb1, Pmp22,
Ikbkb, Traf5, Itgb2l, Plxna3, Grid1, Ticam2, Lta, Trbv19, Gp1bb, Trbc2, Zap70, Cnih3, Il6, Htr2a, Calcrl, Il2rb, Gh, Cacng7, Traf3, Ifnl3, Plxnb3, Abhd12, Trav18, Itga9, Sema4d,
Grin2c, Gabrp, Itga6, Il18rap, Cd247, Gabre, Htr3b, Grin2d, Skap1, Ackr1, Sdcbp, Ptpn6, Itga7, Chrna9, Cntfr, Chrna7, Vwc2l, Tnfsf14, Plxnb2, Acvr1c, Chrnb1, Chrng, Itga2b, Plxna4, Emilin1,
Traf6, Tnfrsf14, Irs1, Bmp2, Il1r2, Itga5, Ifnl2, Dlg4, Ighd, Gabrb2, Ighe, Il12b, Vwc2, Chrna5, Il2, Chrnb3, Gp5, Ins1, Il10ra, Trat1, B2m, Il1r1, Grm1, Arnt2, Il15,
Plp1, Acvrl1, Htr2b, Abhd6, Csf2, Olfm2, Grik3, Htra2, Chrna3, Ltbr, Il18bp, Hfe, Gabra2, Htr1b, Flna, Chrne, Cd44, Eps8, Lime1, Itgbl1, Cd3d, Cd3e, Hspd1, Shisa8, Itga4,
Chrna1, Tcra, Gabbr1, Itgal, Cd79b, Gria3, Il10, Grik2, Ighm, Cacng2, Il12a, Cxcr2, Cd79a, Alcam, Gabrg3, Csf2rb2, Tfr2, Aip, Drd1, Ltb, Itga11, Il18, Itga10, Gabra3, Cnih2,
Dlg3, Olfm1, Chrna10, Il4, Csf2rb, Itga1, Shisa6, Rnf31, Sacm1l, Ins2, Grid2, Ifnlr1, Hsp90ab1, Il15ra, Calcr, Gria2, Birc2, Grin3b, Plxnc1, Ahr, Ahrr, Gp1ba, Gabra1, Tas1r3, Htr3a,
Syk, Itgb8, Arnt, Lyn, Igkc, Cd6, Apbb1ip, Cxcr1, Trf, Cd40, Gabra4, Htr2c, Il23a, Drd2, Itgax, Gabrr1, Chrnb4, Grin1, Gabrb3, Gabrd, Cmklr2, Cacng5, Nrn1, Bmal2, Shisa9,
Gria1, Il20, Ptk2b, Gpr156, Cacng8, Grik5, Itga2, Csf2ra, Olfm3, Il1b, Itgam, Gp9
